Organism: Mus musculus
Source: miEAA, GO Annotations indirect mature

microRNAs (34):
- mmu-let-7b-5p
- mmu-miR-10a-5p
- mmu-miR-10b-5p
- mmu-miR-1192
- mmu-miR-1195
- mmu-miR-1199-5p
- mmu-miR-124-3p
- mmu-miR-149-5p
- mmu-miR-15a-5p
- mmu-miR-1946a
- mmu-miR-24-3p
- mmu-miR-297b-3p
- mmu-miR-3082-5p
- mmu-miR-3089-5p
- mmu-miR-339-5p
- mmu-miR-381-3p
- mmu-miR-431-5p
- mmu-miR-466a-3p
- mmu-miR-466d-3p
- mmu-miR-466e-3p
- mmu-miR-466n-3p
- mmu-miR-467g
- mmu-miR-495-3p
- mmu-miR-5126
- mmu-miR-539-3p
- mmu-miR-546
- mmu-miR-665-3p
- mmu-miR-669e-5p
- mmu-miR-669f-3p
- mmu-miR-669m-3p
- mmu-miR-694
- mmu-miR-706
- mmu-miR-709
- mmu-miR-804

microRNA set: glucosyltransferase activity (GO:0046527)
